Disease: mitochondrial DNA depletion syndrome
Species: Rattus norvegicus
Database: Alliance of Genome Resources disease annotations
Description: A mitochondrial metabolism disease that is characterized by significant reduction in mitochondrial DNA in affected tissues, resulting in impaired mtDNA-encoded protein synthesis and energy production in the affected tissues and organs.
Identifier: DOID:0070329
Synonyms: mitochondrial DNA depletion syndromes; mtDNA depletion syndrome
Parent terms: is a mitochondrial metabolism disease
Child terms with annotated genes: mitochondrial DNA depletion syndrome-21 (1); mitochondrial DNA depletion syndrome 16 (1); mitochondrial DNA depletion syndrome 16B (1); mitochondrial DNA depletion syndrome 17 (1); mitochondrial DNA depletion syndrome 18 (1); mitochondrial DNA depletion syndrome 19 (1); mitochondrial DNA depletion syndrome 20 (1); mitochondrial myopathy and ataxia (1); mitochondrial DNA depletion syndrome 3 (4); Alpers-Huttenlocher syndrome (2); mitochondrial DNA depletion syndrome 5 (1); mitochondrial DNA depletion syndrome 6 (3); mitochondrial DNA depletion syndrome 9 (1); mitochondrial DNA depletion syndrome 11 (1); mitochondrial DNA depletion syndrome 12a (1); mitochondrial DNA depletion syndrome 13 (1); Sengers syndrome (6); mitochondrial DNA depletion syndrome 12b (5); mitochondrial DNA depletion syndrome 14 (1); mitochondrial DNA depletion syndrome 15 (1); Mitochondrial DNA Depletion Syndrome, MNGIE Type (4); Mitochondrial DNA Depletion Syndrome, Myopathic Form (1); Mitochondrial DNA Depletion Syndrome, Hepatocerebral Form, Autosomal Recessive (1)
Evidence codes: IEA electronic annotation

Associated genes (3):
- Mpv17 (mitochondrial inner membrane protein MPV17): implicated via orthology, IEA based on Mpv17 (Dme), mpv17 (Dre)
- Slc25a10 (solute carrier family 25 member 10): implicated via orthology, IEA based on DIC1 (Sce)
- Twnk (twinkle mtDNA helicase): implicated via orthology, IEA based on Twnk (Mmu)

Further genes annotated to more specific terms (26):
Polg2, Mgme1, Mpv17l2, Polg, Opa1, Lig3, Aqp4, Slc25a5, Msto1, Guk1, Slc25a4, Mpv17l, Fbxl4, Suclg1, Tfam, Slc25a5-ps9, Agk, Slc25a31, Rrm2b, Tymp, Slc25a21, Dguok, Slc25a5-ps11, Tk2, Sucla2,
Mrm2
